# response to cocaine (GO:0042220)

Organism: Rattus norvegicus
Source: miEAA, GO Annotations indirect mature

microRNAs (8):
rno-miR-378a-3p, rno-miR-132-3p, rno-miR-29b-3p, rno-miR-139-5p, rno-miR-21-5p, rno-miR-141-3p, rno-miR-378a-5p, rno-miR-1-3p
